substrates
Homo sapiens, Harmonizome dataset GeneRIF Biological Term Annotations

Set type: biological term
Association: gene-biological term associations from literature-supported statements describing functions of genes
Measurement: association by literature curation

Genes (642):
A2M, ABCB1, ABCB4, ABCB6, ABCC1, ABCC10, ABCC11, ABCC2, ABCC4, ABCC5, ABCG2, ABHD12, ABHD6, ABO, ACAD10, ACAD11, ACAN, ACE, ACE2, ACP1, ADAM10, ADAM17, ADAMTS13, ADAMTS4, ADAMTS5,
ADRB2, ADRM1, AGK, AICDA, AKT1, ALDOA, ALKBH2, ALL1, ALOX12, ALPP, ANAPC10, ANK1, AOC1, AOX1, APEX1, APH1A, APOBEC3A, APOBEC3G, APOE, APP, APRT, ASB2, ASH2L, ATF2, ATG12,
ATG3, ATG4A, ATG4B, ATG5, ATM, ATMIN, ATR, ATRIP, AURKB, B4GALNT4, BACE1, BCAM, BCAR1, BCO1, BGN, BIRC2, BIRC5, BLM, BMAL1, BMX, BRCA1, BRIP1, BSG, BTRC, BUB1B,
C1S, CA2, CALD1, CAMK2G, CANX, CAPN3, CARM1, CASK, CASP1, CASP3, CASP7, CBLL1, CBR1, CCAR2, CCKBR, CCN1, CCNA2, CCNB1, CCT5, CD81, CD82, CD9, CDA, CDC20, CDC25A,
CDC34, CDH1, CDK1, CDK2, CDK5, CDK5R1, CDK9, CDKN1A, CES1, CES3, CFI, CFP, CHCHD4, CHEK1, CHEK2, CHIT1, CKS1B, CKS1BP7, CLPP, CLPX, CMA1, CNOT1, CNOT8, CNTN2, COMT,
COP1, COPG1, CP, CPB2, CR1, CRYAA, CRYGB, CRYGD, CSF1R, CSNK1D, CSNK1E, CSNK2A1, CTRC, CTSA, CTSD, CTSH, CUL1, CUL3, CUL7, CXADR, CYB5A, CYP11B1, CYP11B2, CYP17A1, CYP19A1,
CYP1A1, CYP1A2, CYP1B1, CYP24A1, CYP2A6, CYP2B6, CYP2C19, CYP2C8, CYP2C9, CYP2D6, CYP2E1, CYP2J2, CYP3A4, CYP3A7, CYP4F2, DAXX, DCLRE1A, DCLRE1B, DCN, DDB1, DERL2, DGCR8, DHX36, DHX9, DIABLO,
DICER1, DNAJA3, DNAJB11, DNAJB1P1, DPP9, DPYSL2, DSG2, DUSP15, DUSP3, DVL2, DVL3, EDEM1, EGF, EGFR, EIF4EBP1, EME1, EMSY, ENPP2, EP300, EPB41L3, EPHX2, EPM2A, ERAP1, ERBB2, ERBB4,
ERCC5, ERLIN1, ERLIN2, ERP27, ESPL1, ESR1, EXO1, EZR, F10, F11, F2, F7, FAP, FBLN1, FBXO5, FBXO6, FBXW7, FCP1, FDX1, FEN1, FGF23, FGF7, FKRP, FLOT2, FMO3,
FNTA, FOLH1, FOXRED2, FPGS, FTO, FURIN, FXN, FZR1, GABARAP, GABARAPL2, GALNT1, GARS1, GBA1, GDAP1, GEMIN5, GFER, GGA1, GIT2, GLRX2, GNAI1, GNE, GNPTAB, GPSM3, GPX7, GSK3B,
GSTA1, GSTA2, GSTA4, GSTP1, GSTT1, GZMA, GZMB, GZMK, H6PD, HABP2, HABP4, HDAC6, HERPUD1, HIF1A, HIF1AN, HK1, HPRT1, HPX, HSD11B1, HSD3B1, HSDL1, HSP90AA1, HSPA5, HSPB7, HSPBP1,
HTRA1, HYOU1, IDE, IDH3A, IDO1, IGF1, IGF2BP2, IGF2R, IKBKB, IKBKE, IL1B, INPP4B, INSR, IRS1, IRS2, IRS4, ISCU, ISG20, ITGA2, ITPKA, JMJD6, JUN, KDM1A, KDM8, KIF22,
KIFC1, KLK1, KLK6, KMT2A, KPNA2, KRTAP3-4P, KSR1, KYAT1, LAMA5, LAT, LCK, LIMK2, LIPE, LIPG, LNPEP, LRRK2, LTC4S, LYPLAL1, MAN1B1, MAOA, MAOB, MAP1LC3B, MAP2K4, MAP3K1, MAP3K5,
MAPK1, MAPK3, MAPK6, MAPK8, MAPT, MARK1, MARK4, MBNL1, MEP1B, MKI67, MKNK2, MMP1, MMP12, MMP14, MMP2, MMP7, MMP9, MPG, MPO, MSH2, MSH3, MSN, MTMR2, MUS81, MYBPC3,
MYC, NAALAD2, NAGS, NAT1, NBN, NCDN, NCOA3, NCSTN, NDRG1, NDRG2, NEDD4, NEDD4L, NEDD8, NEIL1, NEK2, NEU3, NIT2, NOTCH1, NOTCH2, NOTCH3, NPLOC4, NPM1, NR1I2, NT5C2, NTMT1,
NTMT2, NUAK1, NUCLEOLIN, OGA, OGG1, OGT, OTUB1, OXSR1, PARN, PAXIP1, PCNA, PCSK5, PCSK9, PDCL3, PDGFB, PDIA2, PDIA3, PDIA6, PECR, PGAM5, PGGT1B, PGK1, PHAX, PHEX, PHLPP1,
PIAS1, PIK3CA, PIM1, PIN1, PINK1, PKD1, PKP2, PLA2G2A, PLA2G4A, PLA2G6, PLA2G7, PLAAT1, PLK1, PLK2, PLK3, PM20D2, PNPLA2, PNPLA3, POLB, POLL, PON1, PON3, POT1, PPARG, PPID,
PPM1A, PPM1D, PPP1CC, PPP1R10, PPP2R2A, PPP2R5C, PPP2R5D, PPP3CA, PPP3R1, PRKACA, PRKCA, PRKCB, PRKCQ, PRKD1, PRKD2, PRKDC, PRKN, PRMT1, PRMT3, PRMT5, PRNP, PRPF4, PRTN3, PSEN1, PSMD4,
PTEN, PTGS1, PTK6, PTN, PTPN1, PTPN11, PTPN22, PTPN6, PTPN7, PTPRQ, PTPRZ1, PTTG1, QPCT, QTRT1, RAB5A, RACGAP1, RAD18, RAD23A, RAD23B, RAD50, RAD52, RALBP1, RBBP5, RCOR1, RDX,
RECQL, RECQL4, RECQL5, RELA, RGS14, RHBDL2, RIC8A, RIGI, RNF2, RNPEP, RPA1, RPN1, RS1, RUNX1, RUNX3, SAT1, SEL1L, SELENOK, SENP6, SERBP1, SETD7, SGCA, SGK1, SIRT1, SIRT2,
SIRT3, SIRT5, SKP2, SLC10A5, SLC15A1, SLC15A2, SLC19A1, SLC1A2, SLC22A1, SLC22A11, SLC22A2, SLC22A4, SLC22A6, SLC28A1, SLC28A2, SLC29A1, SLC47A1, SLC4A1, SLC5A5, SLC6A3, SLC6A4, SLCO1A2, SLCO1B1, SLCO1B3, SLCO1C1,
SLCO2B1, SMARCB1, SMARCC1, SNAP23, SNCA, SOAT1, SOAT2, SOCS3, SPINK6, SPOP, SPPL3, SQSTM1, SRC, SREBF1, SRSF1, SST, STAT5A, STK11, STK39, STUB1, STX12, STX5, SULT2A1, SUMO1, SUMO2,
SUMO3, SYT17, SYVN1, TAB1, TAC1, TAPBP, TASP1, TAX1BP1, TBK1, TENT4B, TEP1, TERC, TERT, TGFA, TGFB1, TGFBR3, TGM2, THOP1, TIGAR, TKT, TKTL1, TM4SF5, TMPRSS15, TNFAIP3, TNKS2,
TNPO2, TOP2A, TP53, TP53BP2, TRAF2, TRHR, TRIM21, TRIM50, TRIM69, TRIP12, TRPM6, TRPM7, TTC1, TTN, TWNK, TYMP, UBE2B, UBE2D1, UBE2E1, UBE2S, UBE2W, UBE3A, UBE3C, UBQLN1, UBR1,
UBXN4, UFD1, UGDH, UGT1A, UGT1A1, UGT1A10, UGT1A4, UGT1A9, UGT2B15, UGT2B17, UPF3A, UPF3B, USP14, USP19, USP25, USP4, USP7, USP9X, VAMP3, VAV1, VCP, VDR, VHL, VKORC1, VPS4A,
VPS4B, VRK1, VWF, WNK1, WRN, WWOX, WWTR1, XDH, XPC, XRCC4, XRCC5, XYLT2, YY1AP1, ZDHHC1, ZDHHC11, ZDHHC3, ZFP36
